pyrimidine nucleoside transport
Canis lupus familiaris, Gene Ontology annotations

The directed movement of a pyrimidine nucleoside, a pyrimidine base covalently bonded to a ribose or deoxyribose sugar, into, out of or within a cell, or between cells, by means of some agent such as a transporter or pore.

Identifier: GO:0015864
Parent terms: is a nucleoside transport
Child terms with annotated genes: cytidine transport (5); uridine transmembrane transport (6)
Aspect: biological process
Evidence codes: IBA biological aspect of ancestor; IEA electronic annotation

Genes annotated directly (1):
- SLC28A3 (solute carrier family 28 member 3): involved in, IBA; IEA

Further genes annotated to more specific terms (5):
- A0A8I3MH80
- SLC29A3 (solute carrier family 29 member 3)
- SLC29A2 (solute carrier family 29 member 2)
- A0A8I3MH62
- SLC29A1 (solute carrier family 29 member 1)
